Organism: Mus musculus
Source: Gene Ontology annotations
Aspect: biological process
Evidence codes: IEA electronic annotation; ISO sequence orthology

Genes annotated directly (1):
- Mmp12 (matrix metallopeptidase 12): involved in, IEA; ISO

GO term: negative regulation of endothelial cell-matrix adhesion
Any process that stops, prevents or reduces the frequency, rate or extent of endothelial cell-matrix adhesion.
Identifier: GO:1904905
Synonyms: down regulation of endothelial cell-matrix adhesion; down-regulation of endothelial cell-matrix adhesion; downregulation of endothelial cell-matrix adhesion
Parent terms: is a negative regulation of cell-matrix adhesion; is a regulation of endothelial cell-matrix adhesion
Regulates: negatively regulates endothelial cell-matrix adhesion
